gonadotrophin-releasing hormone neuronal migration to the hypothalamus
Rattus norvegicus, Gene Ontology annotations

The directional movement of a gonadotrophin-releasing hormone producing neuron from the nasal placode to the hypothalamus.

Identifier: GO:0021828
Synonyms: gonadotropin-releasing hormone neuronal migration to the hypothalamus
Parent terms: is a neuron migration; is a hypothalamic tangential migration using cell-axon interactions; part of hypothalamus gonadotrophin-releasing hormone neuron development
Aspect: biological process
Evidence codes: IEA electronic annotation; ISO sequence orthology

Genes annotated directly (3):
- Nrp1 (neuropilin 1): involved in, IEA; ISO
- Sema3e (semaphorin 3E): involved in, IEA; ISO
- Plxna3 (plexin A3): involved in, IEA; ISO

Genes annotated directly: involved in, ISO (4):
- Ndnf (neuron-derived neurotrophic factor)
- Nrp2 (neuropilin 2)
- Plxna1 (plexin A1)
- Sema3a (semaphorin 3A)
